microRNA set: positive regulation of type I interferon-mediated signaling pathway (GO:0060340)
Species: Mus musculus
Database: miEAA, GO Annotations mature

microRNAs (1):
- mmu-miR-155-5p
